positive regulation of dendritic spine morphogenesis
Xenopus tropicalis, Gene Ontology annotations

Any process that increases the rate, frequency, or extent of dendritic spine morphogenesis, the process in which the anatomical structures of a dendritic spine are generated and organized. A dendritic spine is a protrusion from a dendrite and a specialized subcellular compartment involved in synaptic transmission.

Identifier: GO:0061003
Parent terms: is a positive regulation of neuron projection development; is a positive regulation of dendrite morphogenesis; is a positive regulation of dendritic spine development; is a regulation of dendritic spine morphogenesis
Regulates: positively regulates dendritic spine morphogenesis
Aspect: biological process
Evidence codes: IBA biological aspect of ancestor

Genes annotated directly (3):
- dbn1 (drebrin 1): involved in, IBA
- LOC101734770 (mucin-2-like): involved in, IBA
- dbnl (drebrin like): involved in, IBA
